Organism: Bos taurus
Source: Gene Ontology annotations
Aspect: biological process
Evidence codes: IBA biological aspect of ancestor; IDA direct assay; IEA electronic annotation; ISS sequence or structural similarity

Genes annotated directly (6):
- ITPKC (inositol-trisphosphate 3-kinase C): involved in, IBA; IEA
- PI4K2B (phosphatidylinositol 4-kinase type 2 beta): involved in, IBA; IEA
- PI4KA (phosphatidylinositol 4-kinase alpha): involved in, IEA; IBA; ISS
- PI4KB (phosphatidylinositol 4-kinase beta): involved in, IEA; IBA
- PIK3CA (phosphatidylinositol-4,5-bisphosphate 3-kinase catalytic subunit alpha): involved in, IDA PMID:1322797; IEA
- PIK3R1 (phosphoinositide-3-kinase regulatory subunit 1): involved in, IDA PMID:1322797; ISS

Genes annotated directly: involved in, IBA (7):
PIP5KL1, PIP4K2C, HYCC2, PIP4K2B, PIP5K1C, PIP4K2A, ITPKB

Genes annotated directly: involved in, IEA (13):
PIK3CB, PIK3C3, PI4K2A, PIK3C2B, IMPA1, PIK3CG, HYCC1, PIK3CD, IMPA2, PIP5K1A, PIK3C2A, IP6K2, PIK3C2G

Further genes annotated to more specific terms (6):
ATG14, FIG4, INPP4A, INPP4B, PITPNC1, UVRAG

GO term: phosphatidylinositol phosphate biosynthetic process
The chemical reactions and pathways resulting in the formation of phosphatidylinositol phosphate.
Identifier: GO:0046854
Synonyms: phosphatidylinositol phosphate biosynthesis; PIP biosynthesis; PtdInsP biosynthesis
Parent terms: is a glycerophospholipid biosynthetic process
Child terms with annotated genes: phosphatidylinositol-3-phosphate biosynthetic process (13); 1-phosphatidyl-1D-myo-inositol 4,5-bisphosphate biosynthetic process (4)
